positive regulation of fertilization (GO:1905516)
Danio rerio, FishEnrichr library GO Biological Process 2018

Set type: genes annotated to a Gene Ontology biological process

Genes (10):
zp3a.1, si:ch211-14a17, zp3c, zpcx, zp3b, zp3d, lhfpl2a, zp3, si:ch211-67f13, zp3e
